# Vasopressin synthesis

Organism: Rattus norvegicus
Source: PANTHER Pathway, Enrichment Map gene sets
Note: members projected from human orthologs

Genes (2):
Avp, Oxt

Identifier: P04395
